microRNA set: coronary artery morphogenesis
Species: Homo sapiens
Database: miEAA, miRPathDB GO Biological process mature

microRNAs (11):
hsa-miR-200b-3p, hsa-miR-181a-5p, hsa-miR-1-3p, hsa-miR-101-3p, hsa-miR-203a-3p, hsa-miR-296-5p, hsa-miR-146a-5p, hsa-miR-140-5p, hsa-miR-200c-3p, hsa-miR-199a-5p, hsa-miR-206
